Tubular cell, Kidney
Mus musculus, CellMarker 2.0

Papers: Quantitative Proteomics of All 14 Renal Tubule Segments in Rat. Journal of the American Society of Nephrology : JASN 2020 (PMID 32358040) | Kidney Single-Cell Atlas Reveals Myeloid Heterogeneity in Progression and Regression of Kidney Disease. Journal of the American Society of Nephrology : JASN 2020 (PMID 32978267)
Tissue: Kidney
Condition: normal

Marker genes (3):
- SIC34a1: experiment (PMID 32978267)
- Slc4a1 (solute carrier family 4 (anion exchanger), member 1): experiment (PMID 32358040)
- Slc26a4 (solute carrier family 26, member 4): experiment (PMID 32358040)
